Organism: Mus musculus
Source: MSigDB 2026.2.Mm, GO biological process

Members (62):
- Peli1 (pellino 1)
- Tlr7 (toll-like receptor 7)
- Rtn4 (reticulon 4)
- Tlr9 (toll-like receptor 9)
- Scimp (SLP adaptor and CSK interacting membrane protein)
- Tasl (TLR adaptor interacting with endolysosomal SLC15A4)
- Tlr8 (toll-like receptor 8)
- Oas1a (2'-5' oligoadenylate synthetase 1A)
- Rsad2 (radical S-adenosyl methionine domain containing 2)
- Pld4 (phospholipase D family member 4)
- Oas1c (2'-5' oligoadenylate synthetase 1C)
- Ticam1 (TIR domain containing adaptor molecule 1)
- Tnfaip3 (tumor necrosis factor, alpha-induced protein 3)
- Rnf170 (ring finger protein 170)
- Cd86 (CD86 antigen)
- F2rl1 (F2R like trypsin receptor 1)
- Pik3ap1 (phosphoinositide-3-kinase adaptor protein 1)
- Hmgb1 (high mobility group box 1)
- Tlr13 (toll-like receptor 13)
- Trim3 (tripartite motif-containing 3)
- Tnip2 (TNFAIP3 interacting protein 2)
- Myd88 (myeloid differentiation primary response gene 88)
- Epg5 (ectopic P-granules 5 autophagy tethering factor)
- Egfr (epidermal growth factor receptor)
- Ptprs (protein tyrosine phosphatase receptor type S)
- Rab7b (RAB7B, member RAS oncogene family)
- Oas1h (2'-5' oligoadenylate synthetase 1H)
- Irf1 (interferon regulatory factor 1)
- Traf6 (TNF receptor-associated factor 6)
- Ubqln1 (ubiquilin 1)
- Tirap (toll-interleukin 1 receptor (TIR) domain-containing adaptor protein)
- Oas1f (2'-5' oligoadenylate synthetase 1F)
- Slc15a4 (solute carrier family 15, member 4)
- Tlr3 (toll-like receptor 3)
- Ppt1 (palmitoyl-protein thioesterase 1)
- Ptpn22 (protein tyrosine phosphatase, non-receptor type 22 (lymphoid))
- Ddx3x (DEAD box helicase 3, X-linked)
- Cd300ld3 (CD300 molecule like family member D3)
- Irf5 (interferon regulatory factor 5)
- Hcfc2 (host cell factor C2)
- Nr1h4 (nuclear receptor subfamily 1, group H, member 4)
- Rftn1 (raftlin lipid raft linker 1)
- Oas1e (2'-5' oligoadenylate synthetase 1E)
- Gramd4 (GRAM domain containing 4)
- Unc93b1 (unc-93 homolog B1, TLR signaling regulator)
- Lyn (Lyn proto-oncogene, Src family tyrosine kinase)
- Pld3 (phospholipase D family member 3)
- Irf2 (interferon regulatory factor 2)
- Syk (spleen tyrosine kinase)
- Havcr2 (hepatitis A virus cellular receptor 2)
- Znrf1 (zinc and ring finger 1)
- Wdfy1 (WD repeat and FYVE domain containing 1)
- Irak4 (interleukin-1 receptor-associated kinase 4)
- Treml4 (triggering receptor expressed on myeloid cells-like 4)
- Zdhhc3 (zinc finger, DHHC domain containing 3)
- Oas1d (2'-5' oligoadenylate synthetase 1D)
- Irak1 (interleukin-1 receptor-associated kinase 1)
- Msr1 (macrophage scavenger receptor 1)
- Src (src proto-oncogene, non-receptor tyrosine kinase)
- Washc4 (WASH complex subunit 4)
- Tnf (tumor necrosis factor)
- Adcy7 (adenylate cyclase 7)

Set: GOBP_ENDOLYSOSOMAL_TOLL_LIKE_RECEPTOR_SIGNALING_PATHWAY
endolysosomal toll-like receptor signaling pathway
Exact source: GO:0140894
